# PMC9451570-wjon-13-205-s004.xlsx-up NPC Vs rNPC-GeneSymbol

Organism: Homo sapiens
Source: Enrichr library Rummagene signatures
Set type: gene sets mined from supplementary tables of open-access papers
Resource: https://rummagene.com/

Labelled up (531):
ABI2, ACADSB, ACBD4, ACBD5, ACVR1, ADRM1, AEBP2, AGA, AHI1, AKR1C1, AKR1C2, AKR1C3, AKR1C4, ALG11, ALG13, ALMS1, AMFR, ANAPC1, ANK3, ANKEF1, ANP32A, ANP32CP, ARB2A, ARHGAP12, ARL13B,
ARL14EPL, ASB3, ASPH, ASRGL1, ASXL3, ATF1, ATG12, ATMIN, ATP2A3, ATP2B2, ATP6V0A2, ATRX, AURKA, B2M, BACH2, BARD1, BBS10, BCAS1, BCLAF3, BLOC1S6, BPTF, BRD8, BTBD1, BTG1, BTLA,
C2CD5, C4BPA, CARF, CASP8, CASP8AP2, CBX6, CCAR1, CCDC32, CCDC43, CD200R1, CD200R1L, CDC16, CDC40, CDC45, CDK13, CDKL3, CEP120, CEP192, CEP41, CEP63, CGGBP1, CHAMP1, CHD2, CHM, CHURC1-FNTB,
CIZ1, CKAP2, CMPK2, CNOT7, COG5, COG6, COLGALT2, COX11, COX7C, CRB1, CRYAB, CT45A1, CT45A10, CT45A2, CT45A3, CT45A5, CT45A6, CT45A7, CT45A8, CT45A9, CUL2, CUTC, DCAF1, DCLRE1C, DCP2,
DDX46, DDX50, DDX60, DEGS1, DIAPH3, DNA2, DNAJC21, DNAJC27, DNAJC30, DND1, DUSP28, ECSIT, EDNRB, EEF1AKMT2, EFR3A, EIF2AK2, EIF3M, EIF4G1, ELAPOR1, ELF4, ELP2, ENOX2, ENTPD4, EPB41, ERGIC2,
ERP29, ETHE1, ETNK1, EVI5L, FAM111A, FAM13A, FAM76A, FBRSL1, FBXO4, FBXO9, FCRL1, FCRL2, FNTB, FPGS, FXR1, GBA2, GCLC, GDI2, GDPD1, GDPD5, GEMIN2, GEMIN5, GFI1B, GIT1, GLRX3,
GOSR2, GPC2, GPHRA, GPHRB, GPR155, GPR50, GPR75-ASB3, GSPT1, GTPBP10, HACL1, HAO1, HDHD3, HEXA, HMGB1, HMGB3, HNRNPA3, HPS3, HSPA14, IBTK, ICE2, IFI44, IFI44L, IFIT1, IFIT1B, IFIT3,
IKZF3, ILF3, ING3, ING4, INTS6L, IRAK4, ISCA2, JADE2, JKAMP, KBTBD7, KDM4A, KIAA0586, KIAA1328, KICS2, KIF20B, KLHL14, KMT2A, KRABD5, KRTCAP3, L3MBTL3, LARP4, LAS1L, LCT, LDB1, LENG9,
LEPROTL1, LETMD1, LGALS8, LMO3, LNPEP, LPXN, LRFN1, LRP5, LRRC37A, LRRC37A2, LRRC37A3, LRRC37B, LRRC66, LRRC69, LRRC75B, LSM8, LSR, LUC7L3, LUZP2, LY9, MACIR, MAGEB1, MAGEB2, MAGEB4, MAGIX,
MANBAL, MAP3K9, MBLAC2, MBNL1, MBNL3, MCCC1, MCEE, MDFI, MEF2A, MESP1, METTL13, METTL9, MFF, MGME1, MICA, MICB, MITD1, MMS22L, MON1B, MORC1, MRPL16, MRPS25, MRPS27, MSL1, MTMR10,
MTRR, MTX3, MYNN, N4BP2L1, N4BP2L2, NAA15, NAT9, NCOA4, NDRG4, NHERF4, NIF3L1, NIPA2, NIPBL, NMI, NOC2L, NPM1, NPM2, NR2C2AP, NR2F1, NSMAF, NSUN3, NSUN6, NUDT4, NYAP2, OARD1,
OAS1, OAS2, OFD1, ORMDL1, OSBPL1A, OTOF, OXLD1, OXNAD1, PADI3, PAPOLA, PARP14, PARP8, PCGF6, PCID2, PCYT2, PDCD2, PDCD7, PDS5B, PET117, PGBD1, PGBD2, PHACTR3, PHF11, PHF3, PHOSPHO2,
PIAS2, PIK3R3, PIN4, PKD1L3, PKN1, PLCE1, PLCXD3, PNISR, POLG2, POLR1D, POLR3E, POU5F1, POU5F1B, PPCS, PPIP5K2, PPM1B, PPP1CC, PPP4R3B, PPWD1, PRB1, PRB2, PRB3, PRB4, PRH1, PRH2,
PRKACB, PROCA1, PRPF6, PSMA4, PSMB9, PTH1R, QTRT2, RAB29, RAB35, RABGGTB, RACGAP1, RAD17, RAD50, RAPGEF6, RASA1, RBAK, RBBP5, RBBP7, RBFOX1, RBIS, RBM27, RBM45, RBM48, RCAN3, RCOR2,
RDH14, RECQL, REPS1, RETREG3, RFC1, RFESD, RFX4, RFX7, RFX8, RGS17, RHBDD1, RHOBTB2, RIC3, RILPL1, RNASEH2B, RNPC3, RORC, RPAP3, RPE, RPEL1, RPF1, RPGRIP1L, RPL37, RPS23, RPS6KB1,
RRM1, RSBN1L, RTP4, RUBCN, RUNDC1, RWDD3, SART3, SEC11A, SENP6, SENP7, SEPHS1, SERPINI2, SETDB2, SF3B1, SHPRH, SIN3A, SIRT1, SIRT3, SKIC3, SLC25A25, SLC35D2, SLC38A6, SLC8A1, SLC9A6, SLF1,
SLTM, SMC6, SNIP1, SNX1, SOCS7, SP100, SPG21, SRFBP1, SRP19, SSBP1, SSBP2, SST, STAG1, STAU2, STIM2, STOX1, STRIP1, SUB1, SYNJ2BP, SYNRG, SYT1, SYT15, SYT15B, SYTL2, TAB2,
TADA2A, TAF9, TAS2R16, TASP1, TBATA, TBC1D1, TBC1D8B, TBK1, TCEANC2, TCERG1, TFAM, THEM4, THOC2, THRB, TJP2, TM2D1, TM9SF4, TMC7, TMEM156, TMEM168, TMEM170B, TMEM243, TMEM60, TMTC3, TNIP1,
TNK2, TNKS, TOP1MT, TPD52, TPP2, TRAPPC2, TRDMT1, TRIM14, TRIM23, TRIM37, TRIM66, TRIM68, TRIT1, TRNT1, TSEN2, TTI2, TTLL3, TUBD1, TYW5, U2SURP, UBE2D2, UBXN2A, UBXN8, UFM1, UNC5CL,
UPP2, USP3, USP45, USP8, USPL1, UTP14A, UTP14C, VCPIP1, VIRMA, VPS13C, VSTM4, WASF1, WDR41, WDR73, WDSUB1, YOD1, ZBTB14, ZBTB2, ZBTB20, ZBTB21, ZC3H8, ZCCHC9, ZDHHC20, ZDHHC23, ZFAND4,
ZKSCAN7, ZMYM2, ZNF117, ZNF12, ZNF136, ZNF142, ZNF160, ZNF292, ZNF333, ZNF347, ZNF451, ZNF490, ZNF541, ZNF566, ZNF595, ZNF665, ZNF708, ZNF709, ZNF716, ZNF718, ZNF726, ZNF728, ZNF732, ZNF780A, ZNF790,
ZNF852, ZNF880, ZNF90, ZSCAN12, ZSCAN18, ZSCAN21

Study: PMC9451570
